Organism: Homo sapiens
Source: Harmonizome dataset GeneRIF Biological Term Annotations
Set type: biological term
Association: gene-biological term associations from literature-supported statements describing functions of genes
Measurement: association by literature curation

Genes (395):
FBXW7, SHH, GCG, TLR1, FSHR, NFYB, GRK2, RXRB, HTR3A, UBE2I, KISS1R, SET, PLCE1, ABCG8, TGM2, TNFRSF1B, KRT19, PTK2B, INS, CEBPB, NFATC2, MAPT, ABCC2, RAC1, CDKN2A,
HDAC2, SLC4A1, HDAC6, GP6, PIGR, DSP, ADAMTS13, FAS, FAAH, PINK1, GRIN1, SMURF1, HTRA1, TRIM22, CYP24A1, SOCS1, SRSF3, DRD1, ANXA5, KCNA3, IL7, TLR5, ESR2, NOTCH1, EGF,
F2R, ATP5PF, LTBR, LTC4S, PDCD1, A2M, CSF1, CCR1, CREB1, RPS6KA1, IKBKE, TPH2, COMT, MEFV, EI24, SIRT1, RUNX2, ZNF217, SDC2, GDNF, GIP, IFNGR1, CFTR, SRSF5, MAPK1,
OXTR, CD1D, NR3C2, ETS1, RUNX1, CDKN2B, TLR4, CCR5, PTGDR, NOS1, HSPA5, KLRK1, BCL2, PTEN, SULT2B1, ABRA, AKT1, NFKB1, AGXT, TREM1, IFNL1, AGT, CTLA4, PRLR, TERT,
VKORC1, NUP214, IL2RA, JUN, ELK1, NFATC1, RGS7BP, DEFB1, PPARA, ABCA1, NQO1, TP53, ADORA2B, PTPN2, PCNA, PRKN, CD160, PPARG, CES2, SRSF9, TLR7, BTNL2, NFE2L2, LY96, SMURF2,
VEGFC, NPM1, CD40, SOCS3, PON1, MMP2, HLA-DQB1, PRL, GSTT1, NCF1C, FOS, BCO1, ARRB2, PTPN6, TP73, FKBP5, GFRA1, SPP1, GRK6, S1PR1, DIO3, RETN, ADRB1, TBX21, TGFB1,
CETP, CKS1BP7, ACTN3, ADORA2A, HGF, HIF1A, GYPA, CYP17A1, SLAMF1, POU1F1, ANKRD11, SCN2A, IFNAR2, RGS4, SMARCA4, ERBB4, SP1, IL17A, IL5, TNFRSF1A, KRAS, EPHA2, P2RY12, RIPK3, APAF1,
POMC, OR1A2, CA9, PNPO, TLR9, PARP1, CD4, BAX, CEACAM5, NME1, HMOX1, ELANE, TLR8, NOS3, GLP1R, HBEGF, CALCA, ESR1, CCR6, PTPN11, GHRL, AR, IL13, GULP1, CSF2,
SOD1, ACE, IL6R, HRH1, NPR1, ROBO3, NOD2, IL18, IFN1@, ROBO4, CASR, UNC93B1, SLC2A4, ALOX5AP, ADRA2B, SCN1A, PTGER2, SMAD4, RBP2, OXT, CYP1A2, YWHAE, PDGFRB, ACSL5, TG,
PDGFRA, EIF3I, FASLG, CD274, IGFBP3, MTHFR, IRF5, TBK1, GHRH, GPBAR1, GH1, CYP3A4, DRD5, EDN1, ITGAL, SSTR2, BMP4, SMAD3, BAG3, NCOA3, EPS8, OR1A1, GCK, TGFBR1, SCGB1A1,
PRDX2, IL15, MICB, ERBB3, KCNA1, ERBB2, LCN2, PLAC1, IFNL3, MTOR, ABCG5, APEX1, MC4R, C4B, MICA, NR3C1, NDST1, GSTK1, IL13RA2, TNF, CHRNA4, VEGFA, CTSG, AMOT, SIGLEC9,
SKI, POLR2M, TP63, XIAP, CCR2, TRPC6, IL10, STK17B, TFAP2C, IFNG, IL34, PDZD2, VSNL1, WNT3A, CES1, LHCGR, INSR, LTA4H, FTO, IGFBP1, BMP2, CRP, STAT3, TOP2A, AGTR1,
EPO, HES1, BCL2L1, MC1R, NR1H2, TRPC3, NKX2-5, F2RL3, INPP5F, FBXO7, P2RX1, RASD1, IL4R, HLA-B, AQP1, CHRM4, SLC6A4, STAT6, TNFSF11, CXCR4, PLA2G6, PIK3CG, XBP1, KIF21A, IL1B,
PRDM16, CRHR1, CXCL10, IGF1, IRF1, MIR223, PGR, SDC4, CXCR3, ATP13A2, HLA-DPB1, SMARCA2, IL2RB, TLR6, EGFR, KCNMA1, SLC16A2, ADRB2, JAK2, HSD11B1, GHR, SLC6A3, S100A9, CCL20, TRPM2,
ROR2, STAT1, RNF11, MAPK8IP1, IL6, TLR2, VDR, TLR3, VASP, ABCB1, PDLIM7, SKP2, SSTR5, IL1R2, CCL22, BRAF, HLA-A, SCN3A, RARRES1, MARCKS, CYP2C19, MST1R, CYP2D6, PRKCD, ABL1,
CD5, DPP3, RBPJ, IL7R, RXRA, TNFRSF13C, THRB, IL4, ALK, NPSR1, ACO1, CNTN2, MCL1, MAPK3, IL2, CHRNB2, IL27, TNC, MYC, CXCL12

Set: responsiveness
